Organism: Homo sapiens
Source: miEAA, GO Annotations indirect mature

microRNAs (18):
- hsa-miR-503-5p
- hsa-miR-629-5p
- hsa-miR-1237-3p
- hsa-miR-935
- hsa-miR-4777-3p
- hsa-miR-24-3p
- hsa-miR-6868-3p
- hsa-miR-99b-5p
- hsa-miR-93-3p
- hsa-miR-6839-3p
- hsa-miR-4774-5p
- hsa-miR-4490
- hsa-miR-15b-5p
- hsa-miR-1248
- hsa-miR-215-5p
- hsa-miR-192-5p
- hsa-miR-193b-3p
- hsa-miR-25-3p

microRNA set: dihydrofolate reductase activity (GO:0004146)
